GMC 1-116
Homo sapiens, Probes & Drugs

Targets (8):
- ADRA1A (adrenoceptor alpha 1A): biochemical pActivity 5.92
- ADRA1B (adrenoceptor alpha 1B): biochemical pActivity 5.92
- ADRA1D (adrenoceptor alpha 1D): biochemical pActivity 5.92
- CHRM1 (cholinergic receptor muscarinic 1): cellular pActivity 7.57
- DRD1 (dopamine receptor D1): biochemical pActivity 5.01
- DRD2 (dopamine receptor D2): biochemical pActivity 5.19
- HTR2A (5-hydroxytryptamine receptor 2A): biochemical pActivity 6.51
- HTR2C (5-hydroxytryptamine receptor 2C): biochemical pActivity 6.36
